# Pulse wave reflection index 4195 raw

Organism: Homo sapiens
Source: Enrichr library UK Biobank GWAS v1
Set type: genes mapped to variants associated with a trait
Resource: https://www.ukbiobank.ac.uk/tag/gwas/

Genes (810):
AADAT, ABCB5, ABCB9, ABHD6, ACO1, ACSF2, ACTL7B, ACTR3B, ACTR3C, ADAMTS16, ADAMTS6, ADAMTSL1, ADAP1, ADCY8, ADCYAP1, ADCYAP1R1, ADGB, ADGRA1, ADGRA3, ADGRB3, ADGRF5, ADGRL2, ADGRL3, ADGRV1, ADH7,
ADORA1, AGAP1, AGPS, AGR3, AIDA, AKAP1, AKAP13, AKAP6, AKAP7, AKT3, ALDH1A2, ALK, AMD1, ANK2, ANKRD18B, ANKRD45, ANKRD50, ANKRD7, ANO4, ANOS1, AP3B1, AP3M2, APBA2, API5, APP,
AQP3, ARB2A, ARF4, ARF6, ARHGAP20, ARHGAP42, ARHGAP6, ARHGEF10L, ARHGEF17, ARHGEF28, ARID1B, ARL4C, ARPP21, ARSB, ARSF, ASTN2, ATF7IP, ATL2, ATP10A, ATRX, ATXN7L3B, B4GALT6, BARHL2, BASP1, BBS4,
BCAS3, BCHE, BCL11B, BCL2, BCL2L13, BCR, BMP7, BNIP3L, BOD1L1, BPNT2, BRINP3, BTBD10, C16orf96, C18orf63, C1D, C20orf96, C2CD4A, C4orf33, C5orf46, C7orf25, CA10, CAB39, CACNA1C, CACNA1E, CACNA2D3,
CADM1, CADPS, CALCRL, CAPRIN2, CAST, CAV2, CBLN4, CCDC102B, CCDC146, CCDC179, CCDC34, CCDC60, CCDC68, CCNY, CCSER1, CD109, CD276, CD82, CDC42BPG, CDH11, CDH12, CDH13, CDH2, CDH6, CDH9,
CENPI, CEP15, CEP350, CEP68, CETN3, CFAP300, CFAP418, CHCHD6, CHD2, CHM, CHRNB3, CHSY3, CITED2, CLCN3, CLCN5, CLRN2, CLXN, CMIP, CMKLR2, CMPK2, CNBD1, CNTN2, CNTN4, CNTN5, CNTN6,
COL12A1, COL19A1, COL22A1, COMTD1, CORIN, COX18, COX20, COXFA4, CPA6, CPE, CR1, CRBN, CRH, CRHR1, CSGALNACT1, CSMD1, CSMD3, CTDSP1, CTH, CTNNA3, CTU2, CTXN3, CYBRD1, CYLC1, CYP26B1,
CYP7B1, DAB2IP, DACH1, DACH2, DAOA, DAP3, DDX27, DENND1A, DHRS3, DHX32, DIAPH2, DIPK2B, DIRAS2, DIS3L2, DLG2, DLGAP1, DMAC1, DMD, DMP1, DMRTA1, DNAH10, DNAH11, DNAJB4, DNAJC19, DNMT3L,
DOK3, DOK6, DPP6, DPPA4, DPT, DPY19L3, DSEL, DTWD2, DUSP21, DYNC1I1, DYRK1A, DYSF, EBF2, ECE1, EDA, EDEM3, EEF1E1, EFCAB3, EHHADH, EIPR1, ELAVL2, ELP3, EMC3, ENOX2, EOLA1,
EOLA2, EPC2, EPHA5, EPHA7, ERBB4, ERCC4, ERG28, ESRRB, ETNK2, EVC2, EVI5, EXOC4, EYS, FAM120B, FAM133B, FAM13C, FAM241A, FAM81B, FAM9B, FAM9C, FAXC, FBXL13, FBXO10, FBXO33, FGD3,
FGD4, FGGY, FHL2, FHOD3, FIGN, FKBP9, FOXA2, FOXB2, FOXC1, FRY, FRZB, FSCB, FSTL4, FUT8, FZD7, G6PC1, GABRA1, GABRB1, GABRB3, GABRP, GADL1, GALNT14, GALNT2, GALR1, GATA6,
GBE1, GCC1, GCFC2, GEM, GKN1, GLCCI1, GLG1, GLI3, GLS, GLUD2, GLUL, GMPR, GNPDA2, GOT2, GPALPP1, GPAT3, GPATCH2L, GPC4, GPC5, GPR101, GPR158, GPT2, GRAMD1B, GRIA1, GRIA3,
GRID1, GRID2, GRIK2, GRIN2A, GRIN3A, GRIP1, GRM7, GSC, GSDMC, GTF3C4, HAND1, HAND2, HCAR2, HDX, HEATR1, HGSNAT, HIVEP2, HLF, HNF1B, HPSE2, HS3ST1, HS3ST5, HSD17B3, HSPH1, HTR1B,
ID2, ID4, IFT56, IGFBP7, IGSF11, IKZF1, IL12B, IL1RAPL2, IMPG1, INPP4B, INPPL1, INTS6, INTU, IPMK, IPO8, IQCJ-SCHIP1, IRAK1BP1, IRF2BP2, IRF8, IRX2, JADE3, JARID2, KALRN, KANK1, KCND2,
KCNH1, KCNK1, KCNMB1, KCNQ3, KCNT2, KCNU1, KDM4B, KIAA1549, KIF21B, KLF13, KLF6, KLHDC10, KLHL13, KLHL29, KRABD4, KRT6B, KRTAP19-7, KSR2, KTN1, LAMA2, LARGE1, LARP4B, LBX1, LDAH, LEF1,
LGALS13, LINC01098, LINC01101, LINC01550, LINC01553, LINC02691, LINC02871, LINC02902, LINC03040, LINGO2, LIPG, LMBR1, LMNTD1, LRP1B, LRRC4C, LRRC7, LRRC8B, LSAMP, LTBP1, LTF, M1AP, MAFB, MAGEB16, MAGEB5, MAGED1,
MAGI2, MAML3, MANEA, MAP3K15, MAP3K5, MAPK8, MARCHF1, MARCHF4, MAT2B, MB21D2, MCHR2, MCPH1, MCTP1, MECOM, MED10, MED13L, MEIS1, MEOX1, METTL15, MEX3B, MGAT4B, MGAT4C, MGMT, MICOS10, MID1,
MID1IP1, MIR3667HG, MIR646HG, MKI67, MKRN3, MLN, MMP16, MMP21, MMP7, MRPL36, MSANTD1, MSH3, MSRA, MSX2, MTDH, MTERF1, MTUS2, MTX2, MUCL1, MYH11, MYLK4, MYOF, MYOT, MYRFL, MYRIP,
NALF1, NAMPTP1, NBEAL1, NBPF12, NBPF3, NCAM2, NDN, NDST3, NDUFB6, NEDD1, NEDD4L, NEGR1, NEK6, NELL1, NFE2L2, NFIC, NLGN1, NLGN4X, NMBR, NOVA1, NOX3, NR2F1, NRG1, NRG3, NRP1,
NRSN1, NRXN1, NRXN3, NSUN4, NSUN6, NT5C2, NT5M, NTN1, NTRK2, NTRK3, NTSR1, NUS1, NXPE2, NXPH1, OAS3, OPHN1, OPRK1, OR52A1, OR52L1, OSBPL1A, OSTM1, P2RY2, P3H2, P4HA2, PABPC4,
PALM2AKAP2, PAPSS1, PARD3, PARD3B, PBX1, PCDH18, PCDH7, PCGF2, PCGF5, PCLO, PCNX2, PCSK2, PCSK5, PDCD6IP, PDE10A, PDE8A, PDGFRA, PDYN, PDZRN3, PDZRN4, PEX2, PFKL, PGR, PHACTR1, PHACTR2,
PICALM, PID1, PITX1, PKD2, PLCB1, PLCL2, PLCXD3, PLPP4, PLS3, PLXNA4, PNPLA4, PNPLA7, POFUT3, POGK, PPARG, PPP1R3B, PPP4R3A, PRELID2, PRKAG2, PRKCA, PRKRA, PROM1, PRPS1L1, PRR16, PRR18,
PRR20A, PSG9, PTCHD1, PTCHD4, PTK2, PTPRC, PTPRD, PTPRG, PUDP, PXN, PYDC2, RAB21, RAB31, RAB38, RAB6C, RAD51B, RAI14, RALGAPA2, RAMP3, RARA, RARRES2, RASA2, RASGRP1, RBBP7, RBFOX1,
RBFOX3, RBMS1, RBMS3, RELN, RERG, RFPL4B, RFX4, RGS6, RHOQ, RIC3, RIMBP2, RND3, RNF11, RNF130, RNF185, RNF220, RNGTT, RNH1, ROBO2, ROBO3, RPL32, RPRD1B, RPS29, RYR2, SAGE1,
SATB1, SATB2, SDHAF4, SDK2, SEC61B, SEL1L, SEMA5A, SEPTIN7, SEPTIN9, SERPINA1, SERPINB8, SETD7, SFRP2, SGSM1, SH3GL2, SH3GLB2, SHB, SHROOM4, SI, SIPA1L2, SIPA1L3, SIRT1, SLC12A8, SLC14A2, SLC18A1,
SLC1A2, SLC22A15, SLC22A8, SLC24A4, SLC25A24, SLC25A48, SLC26A8, SLC2A2, SLC30A8, SLC38A11, SLC39A11, SLC44A1, SLC4A3, SLC66A1, SLC7A8, SLC8A1, SLCO3A1, SLITRK6, SMARCA1, SMARCA2, SMCHD1, SMCO4, SNCA, SORCS1, SORCS2,
SOST, SOX2, SOX9, SPANXD, SPANXN1, SPANXN4, SPATA8, SPINT3, SPRY4, SQOR, SSH2, ST20-MTHFS, ST3GAL3, ST6GALNAC3, ST6GALNAC5, STAG2, STAMBPL1, STARD13, STARD3, STAU2, STIM2, STK24, STPG2, SUCLA2, SUMF1,
SUPT3H, SWAP70, SYF2, SYK, SYNPO2, SYNPR, SYT1, SYT4, TACC2, TAGAP, TBC1D22A, TBC1D29P, TBX19, TCF21, TCF4, TCF7L2, TCL1B, TDRD15, TDRD3, TENM2, TENM3, TENM4, TENT4A, TENT5A, TEX11,
TFAP2B, TFAP2D, TGFBR2, TGS1, THRB, THSD4, THSD7B, TIAM1, TIMP4, TJAP1, TLE1, TLE4, TLR4, TM2D1, TMEM131L, TMEM132C, TMEM161B, TMEM18, TMEM204, TMEM212, TMEM233, TMEM270, TMEM47, TMX3, TNFAIP8,
TNN, TNRC18, TNS1, TOX3, TP63, TPBG, TRAM1L1, TRAPPC9, TRHDE, TRIM32, TRIM33, TRIM71, TRIML1, TRPS1, TRRAP, TSGA10, TSN, TTC27, TTLL11, TTLL4, TUSC3, TYRP1, UBE2E2, UBE2NL, UBE2S,
UBE2V1, UCHL1, UGT8, UNC5C, UNC5D, UNC93B1, USP25, USP31, USP38, USP40, VCX, VCX3A, VPS13B, VPS41, VPS8, VRK2, VWA3B, VWC2, WDPCP, WDR17, WDR20, WDR35, WDR37, WFIKKN1, WNT2,
WNT7B, WT1, WWC1, XPNPEP1, XPR1, XRN2, XXYLT1, YARS2, YPEL5, YTHDC2, YWHAH, ZBTB46, ZCCHC2, ZDHHC20, ZFHX3, ZIC3, ZIC4, ZMAT4, ZMIZ1, ZNF133, ZNF217, ZNF385D, ZNF423, ZNF438, ZNF548,
ZNF556, ZNF622, ZNF670, ZNF679, ZNF709, ZNF736, ZNF746, ZNF804B, ZNF827, ZWINT
